ZFP64 (ZFP64 zinc finger protein)
Homo sapiens, TFLink, small- and large-scale evidence

Targets (1):
- CDKN2A (cyclin dependent kinase inhibitor 2A)
